Organism: Sus scrofa
Source: Gene Ontology annotations
Aspect: molecular function
Evidence codes: IEA electronic annotation

Genes annotated directly: enables, IEA (13):
- ACMSD (aminocarboxymuconate semialdehyde decarboxylase)
- AZIN2 (antizyme inhibitor 2)
- COQ4 (coenzyme Q4)
- CSAD (cysteine sulfinic acid decarboxylase)
- DDC (dopa decarboxylase)
- GAD1 (glutamate decarboxylase 1)
- GAD2 (glutamate decarboxylase 2)
- GADL1 (glutamate decarboxylase like 1)
- HDC (histidine decarboxylase)
- LOC100520618 (ornithine decarboxylase)
- LOC110261667 (glutamate decarboxylase 1-like)
- MVD (mevalonate diphosphate decarboxylase)
- URAD (ureidoimidazoline (2-oxo-4-hydroxy-4-carboxy-5-) decarboxylase)

Further genes annotated to more specific terms (19):
- A0A8W4FIZ9
- ACOD1 (aconitate decarboxylase 1)
- AMD1 (adenosylmethionine decarboxylase 1)
- DDT (D-dopachrome tautomerase)
- ECHDC1 (ethylmalonyl-CoA decarboxylase 1)
- FAHD1 (FAH domain containing oxaloacetate decarboxylase 1)
- GGCX (gamma-glutamyl carboxylase)
- GOT1 (glutamic-oxaloacetic transaminase 1)
- ME1 (malic enzyme 1)
- MLYCD (malonyl-CoA decarboxylase)
- ODC1 (ornithine decarboxylase 1)
- PAICS (phosphoribosylaminoimidazole carboxylase and phosphoribosylaminoimidazolesuccinocarboxamide synthase)
- PCK1 (phosphoenolpyruvate carboxykinase 1)
- PCK2 (phosphoenolpyruvate carboxykinase 2, mitochondrial)
- PISD (phosphatidylserine decarboxylase)
- PPCDC (phosphopantothenoylcysteine decarboxylase)
- UMPS (uridine monophosphate synthetase)
- UROD (uroporphyrinogen decarboxylase)
- UXS1 (UDP-glucuronate decarboxylase 1)

GO term: carboxy-lyase activity
Catalysis of the nonhydrolytic addition or removal of a carboxyl group to or from a compound.
Identifier: GO:0016831
Synonyms: decarboxylase activity
Parent terms: is a carbon-carbon lyase activity
Child terms with annotated genes: aminocarboxymuconate-semialdehyde decarboxylase activity (1); adenosylmethionine decarboxylase activity (2); aromatic-L-amino-acid decarboxylase activity (1); diphosphomevalonate decarboxylase activity (1); glutamate decarboxylase activity (3); histidine decarboxylase activity (1); methyl/ethyl malonyl-CoA decarboxylase activity (1); ornithine decarboxylase activity (1); orotidine-5'-phosphate decarboxylase activity (1); phosphatidylserine decarboxylase activity (2); phosphoenolpyruvate carboxykinase activity (2); phosphopantothenoylcysteine decarboxylase activity (1); phosphoribosylaminoimidazole carboxylase activity (1); sulfinoalanine decarboxylase activity (1); uroporphyrinogen decarboxylase activity (1); gamma-glutamyl carboxylase activity (1); oxaloacetate decarboxylase activity (2); D-dopachrome decarboxylase activity (1); aconitate decarboxylase activity (1); UDP-glucuronate decarboxylase activity (1); malonyl-CoA decarboxylase activity (1); 2-oxo-4-hydroxy-4-carboxy-5-ureidoimidazoline decarboxylase activity (1); 4-hydroxy-3-methoxy-5-polyprenylbenzoate decarboxylase activity (1)
